Gene set: KLHL6-AS1
Species: Homo sapiens
Database: Enrichr library lncHUB lncRNA Co-Expression
Set type: genes whose expression correlates most with the named gene across public RNA-seq samples
Resource: https://amp.pharm.mssm.edu/lnchub/

Genes (100):
A1BG, A1CF, ABCC6, ABCG5, ABCG8, ACMSD, ACOT12, ACSM5, AFM, AGXT, ALB, AMBP, ANG, ANGPTL3, APOA1, APOC3, APOH, APOM, ARG1, BHMT2, C8A, C8B, CGREF1, CHST13, CIDEB,
CPN2, CREB3L3, CYP2C18, CYP2C8, CYP4A11, CYP4A22, CYP4F2, CYP8B1, DAO, DMGDH, DPYS, EHHADH, F11, F12, F2, F9, FAH, FETUB, FTCD, GBP7, GCKR, GLYCTK, HAAO, HAO1, HCN3,
INHBC, ITIH1, KHK, KLKB1, KNG1, LEAP2, MASP2, MAT1A, MST1, MTARC2, MTHFS, NOP9, NR1H4, NR1I3, OXER1, PAQR9, PCK2, PECR, PIPOX, PKLR, PLG, PLGLB1, PLGLB2, PROC, PRODH2,
PXMP2, RBP4, RIDA, SAA4, SARDH, SERPINA10, SERPINA4, SERPIND1, SERPINF2, SLC16A13, SLC22A1, SLC22A7, SLC25A20, SLC2A2, SLC38A3, SLC38A4, SMLR1, ST20-MTHFS, TDO2, TF, TFR2, THPO, TMEM82, UPB1, UROC1
